Organism: Homo sapiens
Source: Enrichr library DisGeNET
Set type: genes associated with a disease
Resource: https://www.disgenet.org

Genes (10):
- GNPTG (N-acetylglucosamine-1-phosphate transferase subunit gamma)
- SLC39A13 (solute carrier family 39 member 13)
- COL9A1 (collagen type IX alpha 1 chain)
- TRPS1 (transcriptional repressor GATA binding 1)
- SLC26A2 (solute carrier family 26 member 2)
- TBX4 (T-box transcription factor 4)
- COL2A1 (collagen type II alpha 1 chain)
- ACAN (aggrecan)
- UFSP2 (UFM1 specific peptidase 2)
- KIF22 (kinesin family member 22)

Gene list: Flat capital femoral epiphysis
